# hypotrichosis-lymphedema-telangiectasia-renal defect syndrome

Organism: Xenopus tropicalis
Source: Alliance of Genome Resources disease annotations
Evidence codes: IEA electronic annotation

A syndrome characterized by onset in childhood of progressive hypotrichosis, lymphedema, telangiectasia, and renal defects that has material basis in heterozygous mutation in the SOX18 gene on chromosome 20q13.33.

Associated genes (1):
- sox18 (SRY-box 18): implicated via orthology, IEA based on SOX18 (Hsa)

Identifier: DOID:0111360
Synonyms: cutaneous telangiectasia, sparse hair and membranoproliferative glomerulonephritis; glomerulonephritis, sparse hair, telangiectases; glomerulonephritis with sparse hair and telangiectases; HLT-renal defect syndrome; HLTRS; hypotrichosis-lymphedema-telangiectasia-membranoproliferative glomerulonephritis syndrome
Parent terms: is a autosomal dominant disease; is a hypotrichosis-lymphedema-telangiectasia syndrome; is a syndrome; is a membranoproliferative glomerulonephritis; is a alopecia
